Organism: Homo sapiens
Source: Enrichr library Enrichr Users Contributed Lists 2020
Set type: gene lists contributed by users
Resource: https://maayanlab.cloud/Enrichr

Genes (246):
PPM1F, HADH, PTGES2, CHP1, TAF9, MAGOHB, PLAU, ATXN10, SEC22B, AP2M1, LAMB3, GLRX3, NENF, CSNK2B, IQGAP2, WDR18, LRP1, IPO5, RBM12, ST13P5, FKBP9, ISYNA1, NOD1, EDIL3, HACL2,
TECR, CLPP, NOP56, GLB1, BLVRB, TBL2, LRRC40, RPLP1, MRPL48, SNRPF, TPM4, CDC5L, TXNRD2, NUDT2, GAA, TBCB, CPD, SCCPDH, MRPL24, CAMK2G, USP39, ARL3, MYH9, STMN1, SGPL1,
TMED7-TICAM2, MRPL19, CTSZ, U2AF1, FIS1, TBCE, CHMP2A, RNMT, LPCAT1, PPP2CA, CALCOCO1, MSRB3, PPP2R2A, HEXA, PTPN1, DARS2, SF3B1, PMVK, NKX2-1, SNRPD2, RPS26P11, UBE2L5, UBE2L3, HMGB1, SNTB2,
ARFGAP3, PREP, PPP4R1, MGST1, RPS29, LSM8, RMDN1, NFS1, ERAP1, UCHL5, DNAJA1, PPP1CB, PRKAA1, PPP1CC, SEC23B, OCIAD2, NECAP2, EMD, PXN, DIABLO, IDE, FAF1, NT5E, DTNBP1, PBXIP1,
DNAJB11, EPS8L2, GAPVD1, PSMD7, LMAN2, SCP2, POMP, QKI, CARHSP1, MTHFD2, CDC73, SUCLG1, PPT1, DHODH, SH3BGRL, EEF1E1, SLC25A12, ELAC2, DNAJA3, ADD2, DPY30, STRN3, PNMA2, NUP54, UBLCP1,
USP10, SYNPO, CAP2, UBE2I, ST13P4, DAZAP1, ST13, CAMK2D, MTA2, PSMB7, PITPNB, RPL32, CALM2, TPM1, AP2A1, PLOD3, NOP58, EIF3J, SF3B2, ME1, TMED4, SYAP1, SEC24A, PAIP1, PAFAH1B1,
DYNLL1, RRP1B, SUSD2, LETM1, AARS2, ITGA2, SEC31A, PHPT1, PTK2, SKP1, UBE2K, TSR1, ANP32B, BROX, DCTPP1, NCLN, ATP1B1, MRPL17, FBXO2, PSIP1, CDA, SMAD2, MAP2K1, PMM2, ARL2,
MRPL49, KIF5B, COPS3, RPS23, STAT3, LNPEP, CSRP1, ACBD3, ERGIC1, DBT, FTO, GABARAPL2, OTUB1, DDX21, PPIE, TAF15, SSR1, CRAT, SMAD3, DPP9, AP1G1, UROD, PMPCA, RANBP9, TARS2,
PFDN5, CASP8, OXCT1, LYPLA2, STK4, ATL3, BAG2, SCYL1, OPA1, BCCIP, NAT10, CAND1, EMG1, LARP4B, GFPT2, PRKAR2A, TRIP13, AIMP2, PTPN12, STK3, VPS26A, NAA15, LIG3, SUB1, FMNL1,
FOXK1, PRKDC, TST, GTF2E2, ANP32E, QTRT1, TUBGCP2, COPE, PSME2, TMED7, FTH1, P4HA2, GLIPR2, BCAM, DFFA, STAM2, DDX6, NUP214, RPS26, RAB5C, HS1BP3

Gene set: WT vs CIA-CIAonly
